# nonautoimmune hyperthyroidism

Organism: Caenorhabditis elegans
Source: Alliance of Genome Resources disease annotations
Evidence codes: IEA electronic annotation

A hyperthyroidism that is characterized by passive transfer of maternal autoantibodies and that has material basis in heterozygous mutation in the thyroid-stimulating hormone receptor gene (TSHR) on chromosome 14q31.

Associated genes (1):
- fshr-1 (G-protein coupled receptors family 1 profile domain-containing protein): implicated via orthology, IEA based on TSHR (Hsa)

Identifier: DOID:0081101
Synonyms: nonautoimmune hyperthyroidism, autosomal dominant; nonautoimmune hyperthyroidism, congenital; Toxic Thyroid Hyperplasia, Autosomal Dominant
Parent terms: is a autosomal dominant disease; is a hyperthyroidism
